PECR
Homo sapiens, Harmonizome dataset Pathway Commons Protein-Protein Interactions

peroxisomal trans-2-enoyl-CoA reductase.  (NCBI Entrez Gene Database, 55825)

Link: http://www.ncbi.nlm.nih.gov/gene/55825
Set type: interacting protein
Association: protein-protein associations from low-throughput or high-throughput protein-protein interaction data
Measurement: association by data aggregation

Genes (553):
A1CF, ABCF1, ABT1, ACLY, ACOT8, ACOT9, ACOX1, ADD1, ADD3, AGPS, AIMP1, AIMP2, AKAP8, ALKBH5, ALYREF, ANKRD30B, AP2A1, APEX1, API5, ARRB1, ASCC3, ASF1A, ASPH, ATIC, AUH,
BCLAF1, BPIFC, BUD23, BYSL, C19orf53, C1QBP, CALD1, CAMSAP3, CAPRIN1, CCAR1, CCDC124, CCDC59, CCDC88C, CCT2, CCT3, CCT4, CCT5, CCT6A, CCT7, CDC5L, CHCHD1, CIRBP, CKAP5, CLPB, CMYA5,
CNBP, CNP, COBLL1, CPSF1, CPSF2, CPSF6, CPSF7, CRAT, CRYZ, CSDE1, CSNK2B, CSTF1, CSTF2, CSTF3, CTNND1, CWF19L1, DARS1, DAZAP1, DBR1, DCXR, DDB2, DDX1, DDX17, DDX18, DDX21,
DDX39B, DDX3X, DDX3Y, DDX42, DDX46, DDX47, DDX5, DDX54, DDX55, DDX6, DECR1, DECR2, DHRS2, DHRS4, DHX15, DHX16, DHX37, DHX38, DHX9, DIS3, DIS3L2, DKC1, DNAH1, DNAJC9, DPY30,
DRG1, DTYMK, DUS3L, ECH1, ECI2, EEF1E1, EFTUD2, EHHADH, EIF2AK2, EIF2S1, EIF2S2, EIF2S3, EIF3A, EIF3B, EIF3C, EIF3D, EIF3E, EIF3F, EIF3L, EIF4A1, EIF4B, EIF4E, EIF4G1, EIF4H, EIF5B,
ELAVL1, EMG1, EML4, EPB41L2, EPB41L5, EPRS1, ERH, ERI1, ESF1, EWSR1, EXOSC4, EXOSC5, EXOSC6, EXOSC7, EXOSC9, FARP1, FASTKD2, FBL, FEN1, FHOD1, FMR1, FN1, FUBP1, FUBP3, FUS,
FXR1, G3BP1, G3BP2, GAR1, GEMIN2, GEMIN5, GNPAT, GPKOW, GRB7, GRSF1, GRWD1, GSTK1, GTF2B, GTF2E1, GTF2E2, GTF2I, GTPBP1, GTPBP10, GUF1, H1-0, H1-10, H1-2, H1-4, H1-5, H3-3A,
H4C6, HADHB, HARS1, HARS2, HDLBP, HEXIM1, HEXIM2, HKDC1, HMGB1, HMGB2, HMGB3, HNF4A, HNRNPA0, HNRNPA1, HNRNPA2B1, HNRNPA3, HNRNPAB, HNRNPC, HNRNPD, HNRNPDL, HNRNPF, HNRNPH1, HNRNPH3, HNRNPK, HNRNPL,
HNRNPLL, HNRNPM, HNRNPR, HNRNPU, HNRNPUL1, HS2ST1, HSCB, HSD17B4, HSD17B8, HSDL2, HSPA1B, HSPA8, HSPA9, IARS1, IGF2BP1, IGF2BP2, IGF2BP3, IK, ILF2, ILF3, IMP3, IMPDH2, INTS3, ISL1, ISY1,
KARS1, KHDRBS1, KHSRP, KPNA2, KPNB1, LAD1, LARP1, LARS1, LDHA, LIG3, LIN28B, LONP1, LONP2, LRPPRC, LRRC47, LRRC59, LSM1, LSM14A, LSM14B, LSM2, LSM3, LSM4, LSM6, LSM7, LUC7L,
LUC7L2, LUC7L3, LYZ, MAP4, MAP4K4, MARCKS, MARCKSL1, MARK2, MARS1, MATR3, MCM3, MCM5, ME2, METTL1, MGME1, MICU1, MOGS, MPG, MPHOSPH10, MRM1, MRPS12, MRPS18B, MRPS2, MRPS23, MRPS9,
MSH2, MSH6, MSI2, MTDH, MTHFD1, MTHFD1L, MTREX, MYBBP1A, NAA38, NARS1, NARS2, NELFA, NELFB, NELFCD, NELFE, NFATC2IP, NME1, NME2, NME4, NMT1, NOA1, NOB1, NOC4L, NOLC1, NONO,
NOP56, NOP9, NPLOC4, NSUN2, NUCLEOLIN, NUDT21, NXF1, P4HB, PABPC1, PABPN1, PARP1, PATL1, PATZ1, PBXIP1, PCBP1, PCBP2, PCBP3, PDF, PEG10, PEG3, PES1, PEX10, PEX12, PEX13, PEX14,
PEX2, PEX5, PGD, PIP4K2A, PLK1, PLOD1, PNKP, PNN, POLD1, POLDIP3, POLR1C, POLR2B, POLR2C, POLR2E, POLR2H, POLR3A, POLR3C, POLR3D, POLR3E, POLRMT, POP1, POP4, POP5, PPP1CA, PPP1R10,
PRKCI, PRKDC, PRMT1, PRP4K, PRPF19, PRPF31, PRPF6, PRPF8, PRRC2A, PSPC1, PTBP1, PTBP3, PTCD1, PTRH2, PUF60, PUS1, PUS7, QARS, QKI, RAMAC, RARS1, RBM10, RBM12, RBM14, RBM15,
RBM19, RBM22, RBM27, RBM3, RBM39, RBM42, RBMX, RCC1, RECQL, RFC1, RFC4, RNASEH1, RNMT, RPA1, RPL17, RPL22, RPL23, RPL23A, RPL24, RPL26, RPL26L1, RPL27A, RPL3, RPL31, RPL35,
RPL36A, RPL38, RPL5, RPL8, RPN1, RPP30, RPP38, RPS10, RPS11, RPS12, RPS13, RPS14, RPS15A, RPS17, RPS18, RPS2, RPS23, RPS24, RPS25, RPS26, RPS27, RPS28, RPS29, RPS3, RPS3A,
RPS4X, RPS4Y1, RPS4Y2, RPS6, RPS7, RPS8, RPS9, RRP12, RSL1D1, RTCA, RTCB, RTRAF, RUVBL1, RXRB, SART1, SCAF4, SDAD1, SERBP1, SF1, SF3A1, SF3A3, SF3B1, SF3B2, SF3B3, SF3B5,
SFPQ, SGPL1, SHMT2, SLIRP, SMARCAL1, SMARCC1, SMU1, SMURF2, SND1, SNRNP200, SNRNP70, SNRPA, SNRPA1, SNRPB2, SNRPC, SNRPD1, SNRPD2, SNRPD3, SNRPE, SPATS2L, SREK1, SRP14, SRP9, SRPRA, SRRT,
SRSF1, SRSF11, SRSF2, SRSF3, SRSF4, SRSF5, SRSF6, SRSF7, SRSF9, SSB, SSBP1, STAU1, STRAP, SUB1, SUPT5H, SUPV3L1, SYNCRIP, SYNE1, TAF15, TARDBP, TARS2, TBL2, TCP1, TFAM, TFB2M,
TFPI, THRAP3, THUMPD1, TIA1, TIAL1, TJP1, TJP2, TMEM214, TOP1, TOX4, TRA2A, TRA2B, TRIM25, TRIM28, TRMT112, TRMT2A, TRMT6, TRMT61A, TRMT61B, TSLIG2, TSLIG3A, TSLIG3B, TSN, TSR1, TUBA1C,
TUBB, TXN, TYSND1, U2AF1, U2AF2, U2SURP, UBAP2L, UHRF1, UPF1, USP10, USP39, USP7, VARS2, XRCC1, XRCC5, XRCC6, XRN2, YBX1, YBX3, YTHDF1, YTHDF2, YTHDF3, ZC2HC1A, ZC3H15, ZC3H4,
ZC3HAV1, ZNF787, ZRANB2
